# TLR8

Organism: Homo sapiens
Source: Harmonizome dataset Pathway Commons Protein-Protein Interactions
Set type: interacting protein
Association: protein-protein associations from low-throughput or high-throughput protein-protein interaction data
Measurement: association by data aggregation

toll-like receptor 8. The protein encoded by this gene is a member of the Toll-like receptor (TLR) family which plays a fundamental role in pathogen recognition and activation of innate immunity. TLRs are highly conserved from Drosophila to humans and share structural and functional similarities. They recognize pathogen-associated molecular patterns (PAMPs) that are expressed on infectious agents, and mediate the production of cytokines necessary for the development of effective immunity. The various TLRs exhibit different patterns of expression. This gene is predominantly expressed in lung and peripheral blood leukocytes, and lies in close proximity to another family member, TLR7, on chromosome X. [provided by RefSeq, Jul 2008] (NCBI Entrez Gene Database, 51311)

Genes (9):
- BTK (Bruton tyrosine kinase)
- IRAK1 (interleukin 1 receptor associated kinase 1)
- IRAK2 (interleukin 1 receptor associated kinase 2)
- IRAK4 (interleukin 1 receptor associated kinase 4)
- IRF7 (interferon regulatory factor 7)
- MYD88 (MYD88 innate immune signal transduction adaptor)
- UBC (ubiquitin C)
- UBE2N (ubiquitin conjugating enzyme E2 N)
- UBE2V1 (ubiquitin conjugating enzyme E2 V1)

Link: http://www.ncbi.nlm.nih.gov/gene/51311
